# Subpopulation Diffrentiated in CA10 mouse model

Organism: Homo sapiens
Source: Enrichr library Enrichr Users Contributed Lists 2020
Set type: gene lists contributed by users
Resource: https://maayanlab.cloud/Enrichr

Genes (774):
ABCA13, ABCA9, ABCC5, ABCD2, ABCE1, ABHD11, ABHD5, ABTB1, ACAP2, ACE, ACER3, ACSL1, ACTN1, ACVRL1, ADAM19, ADAM8, ADD3, ADIPOR1, ADPGK, ADRB2, AGAP1, AGL, AGPAT2, AHCY, AKNA,
ALAD, ALCAM, ALDH3A2, ALDH3B1, ALOX5, ALOX5AP, ALPK1, AMPD3, ANKRD10, ANO10, ANO6, ANTXR2, ANXA1, ANXA11, ANXA5, AOAH, AP2A2, APAF1, APH1B, APLP2, APOBEC1, APOBR, APP, ARAP1, ARAP2,
ARAP3, ARFGEF1, ARHGAP30, ARHGAP9, ARHGEF12, ARID3A, ARL8A, ARPC5, ARRB1, ARRB2, ASAP1, ASPRV1, ATAD3A, ATAD3B, ATAD3C, ATG3, ATG7, ATG9A, ATP10D, ATP11A, ATP2B1, ATP2B4, ATP2C1, ATP6V1A, ATP6V1B2,
ATP7A, ATRN, B3GNT5, B4GALT6, BACE1, BACH1, BCL2, BCL6, BCL7A, BCR, BIRC3, BMF, BMX, BNIP3L, BPHL, BST1, BTG1, BTG2, BTLA, BZW2, C1QBP, C3, CAD, CALR, CAMK1D,
CAMP, CAP1, CAPG, CAPN2, CARHSP1, CASK, CAST, CCDC88C, CCL2, CCL4, CCL4L1, CCL4L2, CCND1, CCND2, CCND3, CCPG1, CCR1, CCT3, CCT6A, CD14, CD177, CD300A, CD300LD, CD300LF, CD33,
CD34, CD52, CD63, CD69, CD7, CD84, CD9, CDC42EP3, CDK2AP2, CDK4, CDK6, CDS2, CEACAM1, CEACAM5, CEACAM6, CEACAM7, CEBPB, CEBPE, CELSR3, CHD3, CITED2, CKAP4, CLDN15, CLEC4D, CLEC4E,
CLEC5A, CLEC7A, CLN3, CLN8, CMTM6, CNN2, CNN3, CNP, CNR2, COPS4, CORO2A, COTL1, CPNE3, CRISPLD2, CSF2RA, CSF2RB, CSF3R, CTNND1, CTR9, CTSC, CTSH, CTSS, CXCL1, CXCL10, CXCL2,
CXCL3, CXCR2, CYB561D1, CYB5R1, CYBA, CYBB, CYP27A1, CYTIP, DCLRE1B, DDX51, DEGS1, DENND1C, DENND4A, DGAT1, DGAT2, DGKG, DHRS7, DHRS9, DMXL2, DNAJB14, DNAJC13, DNASE1L1, DNMT3B, DOCK5, DOK3,
DPEP2, DRAM2, DSE, DSTN, DUSP1, DUSP2, DUSP3, E2F2, ECM1, EEF1G, EEF2K, EGLN3, EHBP1L1, EHD1, EIF3B, ELOVL6, EMILIN2, ENTPD1, ENTPD4, EPS15, ERAP1, ERH, ETS2, EVI2B, EVI5,
EVPL, EXT1, F10, F7, FABP5, FABP5P3, FADS1, FAM117A, FAM53B, FASN, FBXL5, FCER1G, FCGR2A, FCGR2B, FCGR2C, FCGRT, FCHO2, FFAR2, FGD3, FGD4, FGR, FKBP4, FLNA, FLNB, FLOT1,
FLOT2, FLT3, FMNL2, FMO5, FN1, FNIP2, FOSL2, FOXJ2, FOXRED2, FTSJ3, FUT8, FYN, G6PC3, GADD45A, GALC, GALNT6, GAPT, GART, GAS7, GCA, GCNT2, GDA, GDAP2, GDI1, GEM,
GLIPR2, GLRX, GLUL, GNS, GOLIM4, GPCPD1, GPR141, GPR174, GPSM3, GRIA3, GRINA, GRN, GRWD1, GSN, GSR, GTF2I, HCK, HDC, HERC4, HEXB, HGSNAT, HIPK1, HMGN1, HMOX1, HOPX,
HP, HPCAL1, HPR, HPS3, HSD11B1, HSPA9, HSPD1, HSPE1, HSPH1, ID2, IDE, IDH1, IDH2, IFIH1, IFITM2, IFITM3, IFRD2, IGF2R, IGSF6, IKBKE, IL10RA, IL13RA1, IL18RAP, IL1B, IL1R1,
IL1R2, IL31RA, ILF3, IMPDH2, INPP4A, INPP5A, INPP5J, INTS1, INTS12, IPCEF1, IPMK, IPO4, IPO5, IQGAP1, IRF5, IRS2, ITCH, ITGAM, ITGAX, ITGB2, ITPRIPL2, JDP2, KAT2A, KCTD12, KDM2B,
KIF17, KIF21B, KIF3B, KLF10, KLF13, KLF3, KLF4, KLHL6, KLRC4-KLRK1, KLRK1, KRT80, L1CAM, L3MBTL3, LAMP2, LBP, LCN2, LCP2, LDLRAD3, LGALS3, LIF, LILRA1, LILRA2, LILRA3, LILRA4, LILRA6,
LILRB1, LILRB2, LILRB5, LIMS1, LITAF, LMO4, LONRF1, LPCAT4, LPL, LRG1, LRP1, LRRFIP2, LRRK2, LSP1, LST1, LY6G5B, LY6K, LY75, LY75-CD302, LYN, LYST, MAFB, MAFG, MAN2A1, MAP2K1,
MAP3K9, MAP4K2, MAPK3, MBOAT7, MCL1, MCM2, MCM6, MCM7, MDN1, MEF2A, MEGF9, METRNL, METTL16, MFSD6, MGAT5, MGLL, MGST1, MGST2, MIDN, MIF, MKRN1, MKRN4P, MMP8, MMP9, MOCS1,
MRPL12, MSH2, MSI2, MTHFD1, MTM1, MTUS1, MUC13, MXD1, MXI1, MYADM, MYBBP1A, MYD88, MYO18B, MYO1F, MYOF, NAAA, NADK, NAGA, NAT10, NCAM1, NCEH1, NCF2, NCF4, NCKAP1L, NCOA1,
NEDD9, NEU1, NEURL3, NFAM1, NFE2, NFIL3, NHSL2, NIN, NLRC5, NLRP3, NLRX1, NME1, NOLC1, NOP10, NOP16, NOP2, NOP58, NOTCH2, NPM1, NSMAF, NSUN2, NUCB2, NUDCD2, NUDT4, NUP210,
OAS3, ODC1, OLFM1, OLFM4, OLR1, OSBPL2, OSTF1, OVGP1, PA2G4, PABPC4, PACS2, PADI4, PAG1, PAICS, PARP1, PBXIP1, PDE1B, PDE2A, PDE4B, PDE8A, PDIA4, PDLIM2, PDLIM5, PEBP1, PECAM1,
PFAS, PFKFB4, PGLYRP1, PHGDH, PI16, PIAS3, PICALM, PID1, PIK3C2A, PIK3CB, PIK3R5, PIK3R6, PILRB, PLAGL2, PLAUR, PLBD1, PLD1, PLD4, PLEKHM1, PLEKHM3, PLEKHO2, PLIN2, PLIN3, PLK3, PLP2,
PLSCR1, PLXNC1, PNKP, PNPLA7, PNPLA8, POLD2, POLM, POLR1B, PPA1, PPAN, PPAN-P2RY11, PPFIBP2, PPM1H, PPM1M, PPP1R14B, PPP1R15B, PPP2R5A, PPP3CA, PRAM1, PRDX5, PRKCB, PRMT1, PRMT5, PRPS2, PRR13,
PSAT1, PSG1, PSG3, PSG4, PSG6, PSG7, PSG8, PSG9, PSTPIP1, PSTPIP2, PTAFR, PTGS1, PTPN1, PTPN22, PTPRJ, PTPRO, PTPRS, PUS7, PYGL, RAB11FIP1, RAB32, RAB3D, RAB43, RAB5B, RALB,
RAP1B, RAP1BL, RAP1GAP2, RAP2A, RAP2B, RARA, RASA4, RASA4B, RASGRP4, RASSF2, RASSF3, RASSF4, RASSF5, RBMS1, RCC2, RDH12, REEP3, RELL1, RELT, RGS12, RGS19, RGS2, RHOG, RHOU, RIN2,
RNASEL, RND3, RNF144B, RNF149, RNF169, RPN1, RPS6KC1, RSL1D1, RUNX2, RUNX3, S100A11, S100A4, S100A6, S1PR4, SAMD8, SAMD9L, SAMHD1, SAT1, SAXO6, SBNO2, SCNN1A, SCP2, SEC14L1, SECISBP2L, SEMA4A,
SET, SETSIP, SFXN5, SGK1, SGMS1, SGMS2, SH2D3C, SH2D5, SH3BP2, SH3BP5, SH3GLB1, SH3PXD2B, SH3TC1, SHMT1, SHMT2, SIDT2, SIGLEC6, SIPA1L2, SIRPA, SKIL, SLA, SLC11A1, SLC15A3, SLC16A3, SLC22A15,
SLC25A24, SLC27A4, SLC28A2, SLC29A1, SLC2A14, SLC2A3, SLC31A2, SLC35A5, SLC35B4, SLC35E1, SLC38A12, SLC40A1, SLC6A6, SLC7A1, SLC7A5, SLC7A6, SLFN5, SMPDL3A, SMYD2, SMYD5, SNAP23, SND1, SNRK, SNTB2, SNX11,
SNX27, SOAT1, SORL1, SORT1, SOS2, SOWAHC, SPNS2, SPNS3, SPP1, SPRYD3, SRGAP2, SRM, SRP68, ST3GAL1, ST3GAL5, STAG3, STARD8, STK10, STK17B, STK38, STX11, SUCLG2, SULF2, SVIL, SYNE1,
TANK, TBC1D2, TBC1D23, TBKBP1, TCF4, TCN2, TCP11L2, TDRD7, TEX2, TFEC, TGFBI, THBD, THBS1, TIMP2, TIRAP, TJP2, TLR2, TLR7, TMC8, TMCC1, TMEM106A, TMEM127, TMEM154, TMEM167B, TMEM170B,
TMEM229B, TMEM38B, TMEM40, TMEM63A, TMEM65, TMEM71, TMEM97, TMPRSS3, TNFAIP2, TNFRSF1A, TNFRSF1B, TNFRSF21, TOM1, TPD52, TRAK2, TRAP1, TREM1, TRIM28, TRIO, TRIOBP, TRMT1, TRPM2, TSC22D1, TSC22D3, TWF2,
TXNIP, UBP1, UNC119, UNG, USP11, USP32, USP33, USP6, VASP, VCAN, VCL, WDR43, WHRN, WIPI1, XDH, YPEL3, YPEL5, YTHDF3, ZBTB7B, ZFAND3, ZFYVE27, ZMPSTE24, ZSWIM6, ZYX
